OTX2 (orthodenticle homeobox 2) (part 8 of 8)
Homo sapiens, GTRD 20.06

Method: at least one ChIP-seq meta-cluster of the factor in the promoter, -1000 to +100 bp from the transcription start site

Bound genes, continued:
BAIAP2-DT, PGM2L1, TTC39A, ACO1, ENSG00000248475, FAM86MP, CAV1, COSMOC, ENTREP2, MIR101-1, NETO2, AC002310.4, CXXC4, ENSG00000253178, JUND, GPBAR1, GNL1, FYRD1, SAMD3, ZNF664, CPPED1, IFNA20P, GLB1, TAS2R2, ENSG00000228322,
THY1, ENSG00000256987, AC068196.1, SMARCD3, GPR101, LINC01352, ENSG00000255992, AL358176.1, UPP1, LINC02800, GTF2H3, AC008033.3, NDST1, EEF1A1P45, SWSAP1, COPB2-DT, ENSG00000233367, GMPS, LCMT1-AS1, DNASE2, TMEM143, AL080317.1, LINC01503, MCF2L2, PTPRG,
RNU6-1023P, SLC7A13, ENSG00000225711, ENSG00000267375, U2SURPP1, DNAJC27, CELF4, PHF20L1, AC142472.1, ENSG00000214999, AMZ2P1, RABIF, EPG5, P2RY1, LOC105375750, LINC01562, ENSG00000260729, RNA5SP50, CASC20, SNORA9, SURF2, ENSG00000259132, SH3RF1, CHRNA9, AC084018.2,
RGMB, IRAG1, MIR297, ATAT1, ANP32B, ZMPSTE24, TNPO3, OTOS, KCNN2, ACSS2, AP005131.2, RPL23AP21, ELOA, CCDC12, NUMBL, AEN, LYPD6, ZNF274, AC055717.2, H3P41, MIR325HG, CKMT2-AS1, TTC12-DT, AC093152.1, ENSG00000271474,
KIAA1217, CSMD1, DNAH8, NKIRAS1, RTN4, AC108051.1, HES1, ENSG00000256632, EZH1, ENSG00000255508, RMC1, LOC101927993, STK16, ENSG00000250592, AL603756.1, KLHL11, RTKN2, RNF32-DT, ENSG00000235501, SNORD63B, ENSG00000258655, TATDN2, AC074135.1, TM9SF4, RN7SL341P,
MRPS31, ENSG00000198948, RPS19, SBSPON, PLLP, AC015726.2, PFDN6, STARD13, SAFB2, SH2D4A, USP7, PTPRT, STX12, MDS2, NOP2, ZC3H12A, EIF2S2, UBTF, AC009127.1, AC018730.1, ZNF582, DDX3P2, ENSG00000261832, DYNLRB2, LRRN3,
GUF1, ENOSF1, RGS14, B3GALT1, CES5A, WAC, ENSG00000260007, LOC100128993, ZNF831, NCOA4, C19orf44, RNU6ATAC22P, KLHDC8A, USF3, ZBTB48, TTYH1, RIOK1, ZFP69, AC015660.2, ANKRD13B, AL360270.3, ARMH1, AC011374.1, CYP2J2, SLC7A11,
CFAP221, ENSG00000245910, ENSG00000258924, ENSG00000270997, TRIDDENT, FAM111A, ANK2, KLF9, NDUFV2-AS1, ENSG00000248727, SCAMP4, HBS1L, DISC1-IT1, ZBTB20-AS5, AL137060.3, ENSG00000248799, SRR, DGKQ, NFS1, KPNA4, STARD6, ZNF446, RPL31P58, ENSG00000256514, ZNF473CR,
CDO1, H3P43, AL121999.1, ZNF225-AS1, LOC124900240, LINC01506, IRGQ, TRA2A, TTC14, SATB2, MIR4306, TASP1, TYR, KDM1B, FAM47E-STBD1, AC024619.1, ISL2, CFLAR-AS1, EIF2B4, GAB1, UBE2Q2, WDR74, NEUROD4, P2RX4, CASP7,
CAV3, FAM174B, NET1, AL080276.2, LCMT1, MED7, AC004817.2, ENSG00000225675, FMO6P, LOC124901582, AC119427.1, STAG3L4, SPTLC1P1, RNU6-169P, SLC25A30, ENSG00000177770, EGLN2, MZT2B, PLEKHG2, ENSG00000271526, HMGN5, ENSG00000217862, NEFM, DIRC3, PPP4C,
TBX15, BEND3, EEF1D, ZNF879, ATP6V0D2, AC009654.1, OVCH1, ENSG00000230952, RPL19, ENSG00000282897, ENSG00000197912, GALC, ZNF354B, PFKM, RFFL, SLC2A13, SFT2D2, AC114316.1, PRPF8, Z97198.1, WNT10A, TANGO2, ENSG00000253771, XPO4, CHST15,
ENSG00000282527, RN7SL444P, MYCN, RPL32P25, HNRNPA1P29, GABRG2, RN7SL57P, CORO1C, ENSG00000233255, SNRPD2, RNF152, AL139099.2, IL1RAPL1, SLC25A27, SEPHS1, MYO10, AP003119.1, ADSS1, ENSG00000261620, UBE4A, PLK3, ENSG00000250339, ADCY6-DT, AC016586.1, EFS,
ENSG00000253335, GPRIN3, SPRY3, ECHDC1, RCC1L, RN7SL126P, LOC101927040, RPL35AP6, TCEA2, CDV3, VAV2, ZNF837, CENPC, MBD3L1, REG1B, PTPN12, ACTN1, ARID2, DR1, NAXD-AS1, XRCC6, PDCD4, TMTC2, HOMER1, RPL13A,
ZNF8, AC093620.1, NPFF, KCNA2, LOC100422639, BRD2, DZANK1, GFPT1, RNU6-534P, PTGR2, LOC124900193, MAST1, GYS1, RNA5SP324, CPOX, RNPS1, KIF26B, MIR6757, MTND4P10, PPIE, ENSG00000230641, RAB14, MORF4L1P4, AC068295.1, SERPINE2,
CAMSAP1, PHF20, SIN3B, MIR6870, HLA-L, MLLT10, RNU7-41P, C19orf38, CPT1C, HS3ST4, JDP2, AC025442.1, PPP6R1, ENSG00000254854, ENSG00000215878, ARPC2, RBMX, MIR3161, TPM3P9, ITGA9-AS1, AC026471.4, TMEM106C, EEF1A1P8, SLC10A7, ENSG00000152926,
LOC100128093, MIR133A1HG, AK7, BICD1, SDHD, SLC3A2, MC4R, LEF1, EFR3B, GLUL, ENSG00000279431, RNA5SP84, P3H2, MARVELD3, ENSG00000269921, PALMD, TENT5A, C20orf141, ZNF431, CCNT1, KIF9, ENDOU, ERO1B, RNASEH1-DT, DDX27,
ENSG00000235910, PDE1C, EIF3H, COMMD9, CPA6, SMPD4, RN7SL350P, TIRAP, PLCH1, MAPRE3, ENSG00000269110, TCTN3, PSMA6, LOC100130177, ZNF554, COL4A5, PCP4, RACGAP1, TIGD4, ENSG00000249407, PTPDC1, TRIM46, SPOCK3, LRGUK, KTN1,
NLGN4X, ZNF672, FAAP100, LRBA-AS1, DSP, DHX38, STON1, FAH, HEXIM2, CLDN3, KIAA0232, GPR156, NKAIN3, ENSG00000234680, PDCD1LG2, RN7SL554P, OCA2, L3HYPDH, RRP15, ENSG00000275294, RALBP1, AAMDC, WWTR1, ADCK5, FBXW11,
RCOR3, ENSG00000260714, AC128687.2, MEMO1, ANXA11, ZNF641, CBX1, DSC2, MTCYBP3, ENC1, TRABD2B, LACTB2, C20orf96, ENSG00000231207, CORO1B, AC115618.1, ENSG00000229840, SNRPC, ENSG00000277602, ENSG00000258633, MTPAP, LMX1B-DT, GSDMC, KCNJ3, DTX3,
LCLAT1, AC093677.2, ENSG00000258814, BLTP3B-DT, RPS27A, AC084082.1, MPC2, DMGDH, ERGIC3, ENSG00000223799, MRPL37, ENSG00000238141, ENSG00000165121, ZNF511, PROCR, MED6, KCNC4-DT, CCDC47, MIR3677, PCMT1, BRD3, NIFKP8, ENSG00000250519, CCDC140, ENSG00000235677,
MAGI2, RNU4-83P, HDAC4-AS1, OSER1-DT, NEK10, ENSG00000174840, SEMA5B, KCNH4, SLC27A4, AC006116.6, DCTN1, AP002478.2, ENSG00000280959, ENSG00000235182, DYSF, EGFLAM-AS4, RUNDC3B, AL157392.5, ERAP1, SKIDA1, ERICH6-AS1, RTN1, POU2F2, MAGED2, INAFM1,
SERPINB13, PTPRD, POM121L2, C1orf159, Z83851.1, ENSG00000228512, TLR1, LINC02593, PLAAT1, CAPN1-AS1, EEF1GP6, VCL, RPS5P5, TLE1, PTPRG-AS1, LINC02356, MRPS35P2, FAM218A, SUPT20H, AC019197.1, GLRA1, LOC340512, SLFN5, CDKN2AIP, FREM2,
LAMA5, NAALADL2, CCDC59, SARS1, SLC6A4, DLGAP1-AS5, CDK12, NTNG1, ENSG00000259742, MIR4312, TCERG1, LEFTY2, TRAPPC11, GMEB1, RNF149, ARSJ, YIPF4, MTATP6P13, MBD6, ENSG00000241146, ENSG00000280264, PITX3, KRT7, ARHGAP4, GSTA4,
LRATD2, AC067930.1, MCUB, TMEM37, ENSG00000240759, MYH7B, ENSG00000281311, MTCO1P18, H3C10, MIR616, ABCF2, ENSG00000251015, CRABP2, ST18, TRAK1, RTCB, IPO9-AS1, DALRD3, AC022784.3, LOC124904154, ILDR2, ACP7, PCBP2, AC011462.4, DPY19L4,
GSEC, CUTA, LOC102723834, EEF1A1P25, LRCH4, LOC124900522, MIR3651, RAB3GAP2, ENSG00000261242, PYROXD1, LOC105374971, LPXN, AC092162.2, C1orf216, SLC4A4, NBPF12, ERC1, NPPA-AS1, LNCHR1, ENSG00000225386, PSMB5, KIF14, CBLL1-AS1, SMPD1, MDP1,
ZNF107, BCAT1, ENSG00000257921, SUCLG2-DT, OR51M1, ENSG00000271048, MAN2A1, CAT, NCAPH, TMEM87B, UBE2B, NCAM2, AAAS, TUFT1, MAP3K14, GPS2, ZNF460-AS1, POLR1F, PIN1-DT, ZNF721, ENSG00000280233, AL355073.2, SBK1, RACK1P3, ORMDL3,
NSUN5, CEP131, BTBD10, PPDPF, UBAP2L, MYOCD, MIRLET7IHG, SUPT6H, SLC38A11, LINC01555, KRAS, ENSG00000271380, KIF3B, LINC02949, AL139035.1, TMEM178A, ENSG00000267561, ENSG00000233590, ENSG00000228247, RUMY1, LOC105369728, RPL26P36, ENSG00000261047, QSER1, RNU6-1079P,
ENSG00000259687, FREM1, SNAPC3, BABAM1, AL158071.5, DCAF16, INGX, NOXO1, STEAP2-AS1, CLN8-AS1, SNX29, LINC01101, ENSG00000283208, RTF1, SNORD14B, CCNB3, SERINC1, PPP6R3, S1PR2, FARP2, HSPA1L, ZNF81, RNF44, SLC13A3, CNOT1,
GPALPP1, ENSG00000224263, KCMF1, CNKSR1, AP001085.1, SLC35D1, CYP46A1, RPL34, TMEM132A, SNORD36A, FAM185A, PTCD3, NKX2-3, STUB1, POLG, SPEF2, LOC124900414, ADAM22, NDUFA3P2, PLK2, ENSG00000255973, TTC4, LENG1, CACNA1S, PLCB1-IT1,
PRPF18, AC127496.3, CENPH, ZNF564, LINC00958, DNAJB6, LAMB2, IVD, DRD4, EXTL3, CD200, FBXW4, TMEM161B-DT, SYVN1, NUDT21, DBI, MIR550B1, LOC105369187, RPL9P32, ENSG00000263013, XRRA1, BCAR1, ENSG00000272081, SHISA4, ZNF292,
NEUROD2, ITGA10, RPL26, SEMA3D, AC011978.2, TMEM126B, PAK2, LOC124906379, ZMYM5, C1orf105, ENSG00000261779, AL596223.2, ACADL, PLA2G12B, RNA5SP129, IRF2BPL, ENSG00000246095, ENSG00000279310, UNC45A, ZNF236-DT, ATAD2B, NAPG, AL049539.1, FAUP4, MATCAP2,
TRAF4, PRICKLE4, VPS33B, COG3, MIR9-3HG, ENSG00000257953, ARFGAP2, TMEM218, RPL24P3, ENSG00000255141, TMEM243, MORF4L1, GLT8D2, KCNQ2, ENSG00000276206, RAD51, RNU4-53P, ITGA2, ANKRD6, UBE2L3, SNURF, PCNT, ENSG00000275839, PDE6C, TTC23,
NUDT13, SPATA31D5P, SANBR, LHX8, LOC124900217, ENSG00000283332, AIMP1, FPGS, ZFAND2A-DT, PRAF2, RAVER2, STPG2, SSB, ENSG00000279031, TRO, ENSG00000255786, KCNE1, SLC17A6-DT, GCG, MKS1, ENSG00000279087, PCDHA6, GNRHR2, SLC19A3, C8orf49,
HABP2, AL731577.1, HDGFL2, CHURC1, SMAD4, MIR4482, AC073842.2, ZNF223, RN7SL16P, MAPK10, ARHGAP18, LOC124901405, U7, PRDM6, RORA, ENSG00000262099, ENSG00000273612, CLDN5, GPD1, METTL15, B4GAT1-DT, DGKA, SRRD, ABCD4, PHF3,
LOC401703, RNU6-91P, PLBD1, AL157888.1, FOXP4, ZBTB44, TPRA1, CTNNA3, SNORA70H, CDCP1, NIM1K, JPH1, OSGEPL1-AS1, AL034548.1, JUP, AC127024.3, ENSG00000225992, DLST, CFAP73, MEIS3, FTX, LINC01992, MAP3K7, AP005137.2, DUS1L,
ENSG00000240219, ZNF585A, LSM10, GIRGL, LOC105372710, EIF3I, SREBF2, LOC105377862, LOC100421116, CCDC18, ENSG00000255288, BAIAP3, ENSG00000251504, MGST3, XKR5, ENSG00000232518, NOXRED1, LIPF, SLC25A11, ENSG00000270912, SLC67A2, RPL13AP5, NPTX1, KCTD2, RPS6KC1,
THAP4, AL138966.2, RN7SL738P, PCNP, ZNF8-ERVK3-1, ENSG00000225506, DBP, MIR4522, ABCC8, HIGD2A, HLCS-AS1, ENSG00000233825, COL2A1, NDUFS5, ENSG00000196741, AC011498.3, CRK, ERGIC2, ENPP1, ENSG00000279507, ACADSB, ADGRL3, PPCS, MAB21L2, ENSG00000258052,
MTND4P28, USP47, PHF14, ZNF425, DTWD1, ENSG00000186854, FYN, GFOD1, EIF2B3, AC091965.1, KIF24, ENSG00000228839, CHERP, METTL25, NHP2, SVIL, AL390037.1, TANGO6, ENSG00000261595, ENSG00000270419, ENSG00000214904, SLC60A2-DT, H2BC6, ENSG00000228242, RNU6-1242P,
CFAP65, DPH3, SLC44A2, SYPL1P1, SYPL1P2, ENSG00000247199, SRSF6, APOOL, ABALON, FABP6, NFILZ, ENSG00000241295, ENSG00000266441, SH2D7, RN7SKP152, LINC01718, SUN1, ODAD1, NCOA2, ARHGAP28, GJC3, RNA5SP479, AC093158.1, SLC2A1, BEST3,
LARP1, MRPS33, AC096588.1, ACAD11, UST, SLC26A5, RNU1-77P, VN1R106P, ADISSP, CMARR, AC015967.1, DDX10P1, ENSG00000228350, RNU7-50P, ENSG00000250299, DAB2IP, PCDH8, KCNQ1OT1, LOC124902108, IRAG1-AS1, ENSG00000278026, UBE2S, TIGD1, ENSG00000253013, ENSG00000278324,
C12orf42, SGSM2, PDP1, ANGPTL1, TGFBRAP1, GATB, NXPH3, TCEANC, PKNOX1, AP001437.1, POLG-DT, SNHG33, RNF180, ZNF844, CHML, CLSPN, AC011468.5, RAB40C, NDUFB5P2, RANBP9, KMT2C, AC091185.1, ARFGEF1-DT, EEF1AKMT3, AL591623.1,
NPLOC4, ENSG00000202093, JUNB, RNA5SP106, KRABD4, AP003068.1, AC008083.3, KRT10, ENSG00000250770, ETV5, DCUN1D4, DCAF8-DT, ENSG00000245694, ATP6AP2, NDUFAF8, PPP1R12B, RNA5SP454, ENSG00000246100, CCDC83, UACA, ROCK1, ENSG00000230030, FGF13, NCAPD3, ZNF449,
MIR3619, CYTH1, ENSG00000125514, KCTD11, SCNN1G, UGGT1, BUB3, HHLA1, ZNF548, FAM78B, CNGA4, CDC26, SRP14P3, TRAJ50, RN7SL2, EAF1, AC008429.3, EVC, OSBPL10-AS1, HAS3, AC096577.1, CCR10, DGCR8, ZNF616, RNASET2,
CD68, MYG1, ATP10D, ENSG00000236200, APBB3, AK9, CSGALNACT2-DT, LINC00670, LINC01703, SLC23A1, STAU2-AS1, AP000894.4, MIR6126, LINC01303, VMAC, PPP2CB, AC005920.2, CAPN13, LAP3, AL352984.1, AL691432.2, ENSG00000264714, LOC124900315, C21orf91, WDR45,
AC068418.1, AC006369.2, NFKBIB, PXMP2, LINC00691, GPAM, GSPT2, LOC101928893, CPS1, REXO4, TIMP1, HEXA-AS1, COX6CP7, SPATA6, SLFN12L, STRAP, THAP7-AS1, CRELD1, ENSG00000236153, FARS2, PIEZO2, AP1G1, ENSG00000229112, GOLGA4-AS1, SLC25A23,
ABLIM2, CHKB, MEST, ACSL6-AS1, XPO7, SIAH1, AURKA, ENSG00000270866, INVS, AC093752.2, ATPAF1, ZNF507, RAD51D, GFRA3, CKB, ENSG00000256056, TSPEAR, CDH23, ENSG00000233236, MAPK9-DT, MGAT4A, FAM181B, ADD3, STOM, POLH,
AF064860.1, MIR200CHG, TBCK, TMEM169, LINC00578, DUSP7, NUCLEOLIN, MIR1289-1, PRAME, PRR7, PRKCH, STK10, PHOSPHO2, CEP63, RPL15, ARK2N, ENSG00000235513, ZKSCAN7P1, KLF4, FOXK2, GRIN2C, IQUB, LINC00838, ZNF781, RITA1,
ETFB, VXN, ENSG00000264920, PCBP2-OT1, TENM3, SPECC1L, MAF, RPL26P37, MAP2K5, PEX6, PCLO, AC145207.7, FAM20B, LINC03053, ZNF774, CASP9, LRRC28, UNC13D, RNU12, KLRK1-AS1, DNAJC7, LHFPL3, GAMT, MIR3650, PKIB,
USP53, CCDC3, FOXO1, PCGF3-AS1, ENSG00000249745, AL391095.1, SCN1A, ARC, POLDIP3, ENSG00000272779, ENSG00000269307, AC009139.1, AC010319.5, ENSG00000196433, TRIM39, SRC, RSBN1, SREK1IP1, AL355482.1, STK39, OPRD1, PKHD1L1, IREB2, FRG1, MIR4307HG,
IFT122, AC009951.5, GNS, ECT2L, ZNF280C, FGF7, LINC02098, CMKLR2, CYB561, QRFPR, ENSG00000278684, CFL2, LINC01392, MYH9-DT, SART1, ZFP14, DGAT2, RN7SL398P, PAIP1, UNC119B, MIR574, DDA1, ENSG00000255327, TFB1M, SLC16A13,
MRFAP1, MRM3, TCTN1, PCYOX1, DCLK2, ENSG00000203546, HNRNPF, AC034102.3, VMA22, ENSG00000201533, TRDN-AS1, NEAT1, ABHD10, AL358472.4, PARP8, MGAT5, MDC1, COX6C, EHD1, NR4A3, METRN, TNK1, MZF1, PPIG, ENSG00000233830,
FBXO31, TRPC6P3, PRR13, NRCAM, AC023302.1, HTR1D, STAM, PRMT2, HOXA10, BCL2, PABIR2, NFIA, RTN4RL1, WDR62, ENSG00000226928, SOX11, ENSG00000279259, B3GALT4, PRKCD, ENY2, ENSG00000219622, RBM23, RPL36AP48, PCDHB10, RNY3,
AC008957.3, ENSG00000263682, ENSG00000232504, CCDC127, AGBL5-AS1, NCOA5, ENSG00000174325, CPSF4, STK36, RBM27, BORCS7, ENSG00000280400, SLC16A1P1, MIR4283-2, ENSG00000227440, CSTF3-DT, IFT27, DIP2C, PPIH, LOC105372524, PPP1R13B, HHIP, MLLT1, ANKHD1-DT, RNVU1-19,
CRHBP, HPS6, AL133387.2, CFAP144, LINC02744, ZNF704, TBC1D31, RABGAP1L, XRCC2, LETMD1, AGPAT3, ENSG00000227227, AC106037.3, ENSG00000279988, CDKL3, ZFPL1, RPL35AP14, LRRC57, FOXP2, ENSG00000214657, CPT1B, ENSG00000241690, TYW2, AP1M1, NUDT6,
BANF1, MSL2, ENSG00000105793, H1-4, NDE1, MIR1224, DPYD, WSCD1, FBXO27, ASTN2, NLRX1, ABCC4, PGRMC1, LINC00276, ZDHHC2, AC026780.2, AC144833.1, REPIN1, AC022884.1, ENSG00000111780, ENSG00000230538, ELAPOR1, EIF2A, IFT140, PRSS48,
ZC4H2, AJ009632.2, BRWD1, RN7SL65P, XKR4-AS1, IL34, AC009268.2, ALDH3A1, FAM174A, MAP3K5, RAB17, MOCOS, ENSG00000214534, MIR4476, TADA3, IFI16, PPHLN1, RN7SL408P, ENSG00000237251, AL358072.1, RPL31P62, LINC01623, RNF214, ENSG00000258569, ODF2L,
ANKRD39, ENSG00000243440, GATM, ECE2, HLA-DMA, UXT-AS1, ENSG00000243498, SRGAP2, PGPEP1, LRRC3-DT, ENSG00000283057, ATAD5, BMPR1A, SF3B4, STMN1, ENSG00000250546, ENSG00000259430, AC104564.4, ENSG00000237138, TK1, SETDB2, LOC124900430, THEM4, DUT, ENSG00000252211,
LINC02607, CHRNE, LINC01347, ADGRF3, LINC02458, PCDHGB1, PARP2, PDCL3, TMED10, HJURP, MIR5091, LOC105373175, ENSG00000236164, ENSG00000233871, ENSG00000234567, CALM3, MED31, ENSG00000253695, ZNF780B, PRSS27, PLEKHA1, UAP1, CWC22, CD37, FAM76B,
PNPLA5, LRRC37A11P, NDUFA9, SFT2D1, TRPM8, ZNF683, AL022396.1, PPIB, CZIB, RBM11, MAGT1, BLTP3A, MBD4, LOC112268411, AC121320.1, TRBV6-1, IGLVI-63, CHCHD10, LINC01482, ABR, CHGA, SYNM, PPP3CA-DT, EFCAB14, RPS27,
PPEF1, TRAV6, KRT19P2, ENSG00000227540, WDR3, TMEM51, STX2, UBFD1, KIT, GFM2, ENSG00000157306, GARIN1B, RNU7-8P, ENSG00000213148, INTS15, ENSG00000235559, PFN1, AC118658.1, CRYGN, MYL11, COL4A4, GRTP1, TMEM87A, ENSG00000270069, AC005013.1,
PHRF1, AC114401.1, WEE2-AS1, ABI1, AC004832.5, LOC124904613, ALKBH6, TDH-AS1, ZFR, UGT2B7, RNU7-185P, AP001178.1, AC005618.1, DLEC1, MT-ND6, AL442067.1, PDE1A, EPHB1, FAM234A, PTGES3L-AARSD1, ENSG00000214429, LRIG3, ENSG00000229672, IK, AP000462.1,
GSPT1, CADM2, COPG1, UBQLN1-AS1, SAP18, SEC31B, LMAN1, ENSG00000214347, AC009831.1, RNA5SP101, SPAST, ENSG00000279977, ZNF585B, MAP3K20-AS1, GPR68, CREG1, ENSG00000201640, ENSG00000229324, RNU6-246P, FBXO48, CENPO, AC005840.2, MIR548AW, PRKCQ-AS1, TNKS2-DT,
MIR5708, YWHAZ, ONECUT1, GPN1, CDH2-AS1, ENSG00000263963, CASP14, GPR15LG, CKAP2L, GRIPAP1, PLGRKT, AKAP4, ZNF213, ENSG00000216378, ENSG00000280215, NTMT1, ENSG00000229291, FERMT1, FBXL5, ALPL, DCTPP1, C2orf92, FAM13C, DPF1, GOT1-DT,
NFYA, RPL17P36, HCFC2, AP1B1, LYPLA2, RNF169, RBMS3-AS3, MACC1-OT1, RNU6-502P, ADGRD1, DUSP22, MTND4P13, ETV4, Y_RNA, LOC100289230, H2AC20, GCAT, JPH2, AC009509.2, SNTG1, WDR41, TMEM150C, ENSG00000250437, BCAS2, U2SURP-AS1,
ENSG00000236751, AL137796.1, NR2F2, IGFBP5, FLYWCH1, ENSG00000280607, CCDC88B, DPYSL3, CKAP2, RABGAP1L-AS1, TUFM, WFIKKN1, AC104984.3, SNAP91, MIR620, YEATS2, ENSG00000258336, PQBP1, AC005291.2, RAPGEF2, AHI1, TM9SF3, TRMT10B, MAGI3, TMLHE,
NDUFB6, CRP, ENSG00000261420, SLC31A2, EDRF1, SMCR5, NXPH1, IL9R, RN7SKP179, SMIM7, RLIM, AATF, NUDT9, AL732292.2, PYCARD, PWWP2A, LMNB2, PLAC8, PXMP4, ENSG00000246334, EIF4EBP1, POLR2I, ENSG00000234177, MAGIX, AC090791.1,
RN7SKP107, LAMTOR4, EBLN3P, AC004257.1, MIR4276, YIPF2, NAGA, ENSG00000237552, ENSG00000249245, NXPH4, ENSG00000237004, AL354733.2, SALL1, LOC124902477, LOC124900560, SRSF7, ZNF790, ENSG00000236711, E2F5, PTAR1, H6PD, HECTD3, FTSJ1, NPPA, COL4A3,
ZC3H14, H3C7, GLIPR2, PUSL1, DYRK2, SEL1L2, DPH1, ME1, JTB-DT, TIAM2, KLF16, FBXL19-AS1, RNU6-1327P, GEMIN5, ZNF345, CDC73, AC080038.2, MAP3K2, MTCO3P20, DBT, IMP4, ENSG00000223006, ENSG00000259397, WDR5B-DT, VCAN-AS1,
CHRDL2, ENSG00000235363, TUBAP11, ENSG00000271275, ENSG00000144785, ZNF385A, ZPBP, MOBP, TAF15, RXYLT1, RRH, TRIM64C, TMEM220-AS1, USP1, DMXL1, ELMO1, SMURF2, ENSG00000276205, AC074011.1, ENSG00000260766, ENSG00000280776, CYYR1-AS1, DENND6A, LOC105374042, AL683887.1,
ENSG00000255663, GFM1, LINC02280, ENSG00000223508, FMNL3, ZDHHC16, KAT2B, KRCC1, RALGPS2, POMT2, DMD, LINC02608, ENSG00000279628, USP43, PDIA5, GPR137, HOXA4, TMA7, RNF32, MORN5, MRPL57P6, ENSG00000237331, SETD3, TPI1, ZNF587B,
ZNF202, LINC02900, ENSG00000279366, ENSG00000276678, CSNK1D, ATP2B4, PURPL, TOB1, SUSD6, RNU6-526P, AL136301.1, AC007216.2, ENSG00000259059, AC016556.1, ENSG00000264070, ZGRF1, LYSET, KRT19, AC013546.1, PPIAP68, LINC03014, MT-ND5, ENSG00000214826, UGCG, ENDOD1,
GIT1, STX16-NPEPL1, ENSG00000279254, SNX17, CHEK2, FGF14-AS2, ENSG00000279957, SLC22A16, ENSG00000256450, GNA14, HEBP2, KNL1, B3GNT6, ENSG00000228918, ENSG00000235944, ELAVL1, ZNF625, ENDOG, ENSG00000276609, MIR155HG, KDM5A, RHBDL3, EPSTI1, IFI30, TSC1,
ENSG00000230671, PDP2, AP005329.3, SOD2, ECE1, MIR3681HG, NDUFA6-DT, ENSG00000272921, SEPTIN7P1, SERTM1, CHMP1A, C22orf46P, AKAP1-DT, MTCO1P15, B3GALT1-AS1, UCHL1, NMD3, SERTAD3-AS1, ENSG00000253320, AZI2, NKX1-2, SUMO3, PEG10, RBM7, ENSG00000254635,
GUCY1A1, LOC100505942, GPR17, ENSG00000266282, IMPG2, ZBTB5, RAC1, SEC22C, AC079336.3, ZDHHC13, AL121944.1, ZNF708, TMEM213, ENSG00000228327, EIF1AX-AS1, SERINC3, AC004803.1, MT-TL1, LRP4-AS1, TMEM108, ZNF140, GCFC2, MIR3156-3, ENSG00000265008, MTATP6P21,
ENSG00000226064, CHODL, ENSG00000231933, DCLK1, AC114956.1, BSG, LINC02099, MRPL52, ENSG00000271576, LOC105379350, GPR151, LINC02403, AC019131.1, ENSG00000111671, AL049612.1, IL4I1, PSMA1, SLC1A2-AS2, ENSG00000272438, KCND3-AS1, TYRP1, YAE1-DT, EIF4EBP3, ENSG00000255568, LCE1E,
ENSG00000273472, AL121583.1, NEK11, MIR1245B, AC005759.1, ANTXR2, ENSG00000237528, BTN2A3P, SLC13A4, MMP13, MED9, RNU6-1228P, LINC00939, EFNA5, KLHL17, ADAMTS10, MIR3180-4, SLC7A7, C4orf51, SORT1, TRIM35, RPRD1A, UBE2F, BMI1, RPS6KA2,
PLEKHJ1, FANCD2P2, AC013437.1, RNA5SP507, SHISAL2B, ATP6V0E2, PCDHB3, ANKRD16, BEND5, CCDC57, IDH1-AS1, VWA8, SOCS7, INTS12, ENSG00000224786, RPL7AP34, AC073323.1, TUBG1, PBLD, ENSG00000274777, AZGP1P2, HSD11B1L, ICAM3, MAGI1, RUVBL2,
AP002433.1, ENSG00000237854, ICA1L, HOXC5, ENSG00000280277, RNU5E-4P, NIT2, FRMD6, STKLD1, KCNU1, OR10J1, ENSG00000267760, BCO1, ENSG00000237836, AC025465.4, AL118558.3, PHOX2B, LINC02420, DNAJA2, ENSG00000224897, MIR7849, SUSD2, FHIP1A, PER3, GHITM,
ENSG00000196656, ANKRD20A11P, RBBP8NL, ARF1, LINC00862, NOB1, ENSG00000269473, USP22, AC078850.2, ENSG00000177447, CFAP276, VPS4B, MRPS28, AL031710.2, ACOX3, FO704657.1, IGF1R, DNAJC1, ANKRD11-AS2, ATG16L2, PRMT3, MICU1, ZNF701, ZNF266, AP000781.1,
NDUFA8, SGO2, MAP4, ENSG00000277056, NDUFA12, MIR205HG, ARL17A, LONRF1, MFAP4, RPL17P29, POC1A, ZNF764, SIX5, AL603840.1, NIPAL2, KTN1-AS1, ZCCHC24, DCAF5, SHC1, USE1, TRAV18, CMTM3, KRABD1-AS1, FBXO21, EIF4G3,
BANCR, MIR597, ENSG00000250622, DNMT1, AC069280.1, TIMP3, AC025437.3, SMC5, LINC01116, YIF1B, RNU6-378P, ENSG00000266955, SMOC1, ENSG00000249421, SCYL3, PIRAT1, MRPL34, ZNF358, KNOP1, SNX1, RPSAP52, ACAT2, IFIT1, ATF3, AK5,
SHISA9, RNA5SP323, ZSCAN2, MTFR2, AC093074.1, RPL7AP83, SLC44A1, LINC00852, SHB, AGFG1, NUP205, DNAJC16, CCDC6, MIR193BHG, TMEM80, RIBC1, CSAG4, AC103409.1, ZNF778-DT, HSPA9, HSPBP1, IL6-AS1, ENSG00000273269, DCLK3, C19orf25,
ENSG00000260498, SNHG8, DEAF1, CFAP251, LIMS1, ENSG00000111850, PPP2R2B-IT1, SUGT1P4-STRA6LP, PCDH18, HOXC12, ZSCAN23, ANTKMT, KIAA1614, MED28-DT, AL358790.1, ARHGEF17, BRAP, KCTD16, LINC02118, GIN1, HCLS1, ENSG00000239659, PCGF6, UBE2M, SH3PXD2A,
TMEM176A, AC126323.3, FAM169A, GET3, PPP1R3D, MT-ND1, UBTD2, STK26, FMNL1, GNB3, MCTS2, HSPA4, ITGA1, ENSG00000224167, RNU6-215P, MECOM, AL139288.1, LMOD1, TMEM8B, AC113133.1, RHOT1, HAUS5, MCM6, SNORA41, GPR27,
SLC35D4, ENSG00000234509, STK25, SPAG8, RNU6-650P, FAM86C2P, Z93241.1, ENSG00000248503, KIAA0513, TRIM58, ISCU, ARHGAP42, DMP1, ENSG00000253669, GADD45A, LINC02958, LOC124904151, WIPF2, PARD6B, RPE65, ERICH3, ZNF540, LINC02552, PPP1R1C, DAZL,
CABP1, AC026320.1, NDUFB4P2, AC084346.1, ADAMTSL1, TPK1, PDK4, AL353612.1, PIR, CAPS2, ENSG00000227313, ZNF629, ZNF510, RNU6-130P, NMRK1, ENSG00000282024, ZDHHC12, DLL3, ENSG00000225975, ENSG00000225549, IL1RAP, STX10, ZNF133, ENSG00000239944, DUS4L,
CENPX, TAF1C, AC025187.1, ENSG00000275198, ZACN, RAB11FIP5, MCM8-AS1, CWF19L1, LOC102723544, NARF, SLC45A3, MT-ND4, DPF3, WFDC6, CD27-AS1, DLX6, ZFP62, DNER, LOC100289479, SLN, ENSG00000258691, PELO-AS1, ENSG00000267228, TSPAN10, AL031056.1,
TRIM38, AL049796.1, EID3, AP003472.2, ZNF829, BBC3, HOTAIR, LINC01778, VWA5B2, TNPO1, ERCC8, MANEAL, OLR1, LINC00974, ZNF324B, RPL39, ENSG00000272989, AL031432.3, OSTF1, DHFR, ENSG00000280143, STC2, VPS33A, ANKMY1, LYRM9,
EIF2D, ENSG00000244712, ENSG00000279660, FBN1, STPG4, MCM3, FUT8, TRA2B, LCMT2, CBR1, IMPDH1, MT-TP, SYNGAP1, DCAF12, ZBTB7A, ENSG00000224260, RNU6-1018P, NGFR, GNAZ, C1orf74, ENSG00000279503, DARS1-AS1, AP001267.4, COL17A1, WASHC2FP,
ARHGAP20, ENSG00000280603, MED17, GARIN5A, GTF2I, ENSG00000224523, STING1, ENSG00000270761, AC009480.1, EYA1, ST6GALNAC5, USP6, ENSG00000249852, ENSG00000258752, PEF1, CDK11B, TSTD2, GRIA1, SRD5A1, SLITRK1, TIGD6, ZMYM1, ENSG00000253445, PCNX3, SLC35B4,
MIR512-1, POLR1C, FAM110B, ZYG11A, AC004817.3, ACADVL, TRMT2A, ALPK2-AS1, VPS11, ENSG00000231703, AC125603.1, LAMB4, MIR3181, MAP6, ENSG00000256030, RPP21, STX5-DT, ZNF442, RPS17, C5AR1, TMPO, IDUA, ANO6, PSMA3-AS1, RPL7AP48,
TMEM273, FGD4, PIK3C3, ENSG00000233509, MIR4479, ENSG00000260669, BTN2A1, KRT15, RALGAPA1, ADGRF4, LEF1-AS1, LOC105377134, ESF1, MCM3AP-AS1, LMO7-AS1, ENSG00000224486, AL590705.1, ENSG00000270111, POPDC3, TMEM244, XPNPEP1, AC064801.1, SRP9, LOC124900202, ZNF559,
LOC124900219, AL392046.1, AL391704.1, MYO18A, CEMIP2, ANKLE2, SETD1A, ATG2B, AC027702.1, AC087289.2, ENSG00000259242, LOC124900396, AC006033.2, GRP, MAP1B, MSL3, RBM12, RFC3P1, OR5BT1P, ENSG00000183432, ENSG00000259544, ANXA6, ENSG00000266003, TRAPPC9, CDS1,
AC103853.2, FAM135A, AC139720.2, SLC25A33, ENSG00000233246, GAPDH, CCDC138, AHCYL1, ENSG00000242828, RPL10P4, ENSG00000182722, CEP85L, MYL6, UBTD1, AL162391.1, BCOR, SNORA68, HADHA, MYCBP, NFIA-AS1, BEND4, CREB3, MICB, ENSG00000270708, AVPR1B,
KPNA3, OTOP3, AC092811.1, LOC124903629, PCTP, EXOSC1, AL772337.2, ENSG00000231566, ATP6V1G3, PLEKHO2, KANK3, AC021382.1, ENSG00000277324, NMNAT3, PLA2G4E-AS1, RFC1, CCDC25, CXCL3, PELI1, AC051619.6, CNPY3, FN1, PEMT, LINC01753, USP12,
MIR4437, SDF2L1, RIMS2, RN7SKP114, OGFOD1, ADGRF5, IMPG1, ACAD8, THAP7, AL360093.1, SEMA4B, MUL1, ENSG00000183308, PRPF40A, GNB1, ITGA4, ENSG00000270714, RPS21P5, MANSC1, ENSG00000280671, CHIC1, SERPINE3, LOC403312, RPE, TP53I3,
JAKMIP2-AS1, CLN5, ENSG00000223745, TRIML2, ENSG00000247735, CEBPA-DT, EID2B, KAT6A, PHAF1, TSPYL1, HK1, ZFYVE27, LOC105372321, GUSBP11, AC011352.3, UBXN2B, SNORA74D, TUBA1A, GUCA1B, ENSG00000279340, RUSC2, CCNE2, CPNE1, ENSG00000261553, AC022182.2,
KMT2E, MRPS15, RAB39A, ACOX2, ENSG00000240793, TTC21B, EMX2, ENSG00000273623, ALKBH3-AS1, RRAGC-DT, GAPDHP51, ARHGEF7, LINC00910, FZR1, STK4, ENSG00000280320, ITPRID2, EXOSC4, CYSTM1, RNU6-520P, DCC, CSF1R, HEG1, SAXO2, TCF25,
LEPR, ROM1, PARGP1, NPR3, TESK2, RNF25, ASPH, ENSG00000280439, AC044849.1, RNVU1-31, AL353622.2, TMEM132E-DT, DAGLB, AL357514.1, PLEKHA2, SMOX, AKT3, ENSG00000279465, SIDT1, IKZF5, MDH2, SLC11A2, ACTL6A, ZNF317, CKAP5,
NTF3, CKS2, BLACAT1, ROBO1, RNFT2, GPATCH2, NQO1, TMEM263-DT, ENSG00000267334, ENSG00000261349, AC004217.1, LINC01990, CYP27C1, KCNH3, RIPPLY2, KRT78, EML3, ZC3H8, ENSG00000206120, ENSG00000261884, RPH3AL, NAAA, TTC5, PHTF2, ZNF213-AS1,
RN7SL163P, ENSG00000272277, TTC23L-AS1, BRD10, VN1R68P, DNAH7, AC018953.1, DNAAF1, ANKRD27, RPL32P3, AC124067.2, MIR504, PPTC7, ZNF724, GM2A, AL161785.3, FAM216A, AL162386.2, ENSG00000257966, STX17, AHCYL2, ENSG00000225336, AL137784.2, TAF12, PAMR1,
NOL9, ENSG00000280440, MT-ND2, SRP54, NME7, ZSWIM1, SRGAP3, ENSG00000254554, EXOC4, ENSG00000120341, ARHGEF2-AS2, MIR4470, AP005242.3, ITGB1, GDF11, AF067845.5, SCCPDH, AL035658.1, RTEL1
